Organism: Homo sapiens
Source: MSigDB 2026.2.Hs, GO biological process

Members (119):
NUCKS1 FOXO4 AKT1 ZBTB7B BCAR1 SESN3 GSK3B INPP5K PIK3C2A MIR15B IGFBP1 PIP4K2B FOXC2 AKT2 PDK2 BAIAP2 GAB1 CAV2 PAK1 ADIPOR1 CUL7 OGT MZB1 SORBS1 MAPK3
SIK2 RPS6KB1 OSBPL8 MIR1271 MIR107 UCN2 MTCL2 NCK1 AP3S1 IRS1 FFAR3 GKAP1 MTOR PIK3R2 TRIB3 PRKAA1 PIK3R1 FBXW8 PIK3R3 GRB14 TNS2 PTPN1 PRKCD INSRR IRS2
PDK4 FOXO1 GSK3A NDEL1 FER C2CD5 RARRES2 PDE3B PTPN11 SOS2 AKT3 RAF1 IL1B C1QTNF12 RBX1 NR1H4 MIR103A1 ENPP1 GRB2 SOCS1 CTSD INS APC IGF1 SOS1
HRAS PIP4K2A SHC1 SIRT1 SOCS7 IRS4 SLC39A14 IGF2 PRKCB KANK1 PHIP IDE TSC2 RHOQ SH2B2 PRKCZ GRB10 BLVRB MAPK1 FUT7 STXBP4 PIP4K2C MAPKAP1 AHSG APPL1
SLC27A4 GPLD1 PDPK1 PRKCQ SORL1 MIR195 SNX5 PID1 PIK3CA DNAI1 PTPRE VWA2 MSTN LEP INSR ERFE BCAR3 IGF1R PTPN2

Set: GOBP_INSULIN_RECEPTOR_SIGNALING_PATHWAY
insulin receptor signaling pathway
Exact source: GO:0008286
